# abnormal salivary gland physiology

Organism: Mus musculus
Source: Mouse Genome Informatics, Mammalian Phenotype annotations of single-gene genotypes

any functional anomaly of any of the glands in the mouth that secrete saliva

Genes whose perturbation gives this phenotype (6):
- Aqp5 (aquaporin 5): Aqp5<tm1Ask>/Aqp5<tm1Ask> PMID:10400615; Aqp5<tm1Amn>/Aqp5<tm1Amn> PMID:11290736
- Clcn2 (chloride channel, voltage-sensitive 2): Clcn2<tm1Mlv>/Clcn2<tm1Mlv> PMID:11976342
- Il4 (interleukin 4): Il4<tm1Cgn>/Il4<tm1Cgn> PMID:16413168
- Lrrc26 (leucine rich repeat containing 26): Lrrc26<tm1.1(KOMP)Vlcg>/Lrrc26<tm1.1(KOMP)Vlcg> PMID:28416688
- Slc5a8 (solute carrier family 5 (iodide transporter), member 8): Slc5a8<tm1.1Boet>/Slc5a8<tm1.1Boet> PMID:18562324
- Tfcp2l1 (transcription factor CP2-like 1): Tfcp2l1<Gt(pLSABetageo)1Sjt>/Tfcp2l1<Gt(pLSABetageo)1Sjt> PMID:17079272

Further genes annotated to more specific terms (50):
Aire, Bbs2, Bbs4, Ccl21a, Ccnt1, Ccr7, Chrm3, Chrm5, Clec4a2, cri, Ctla4, Ctsb, Ctsl, Ctss, Cyp19a1, E2f1, Fas, Fcgr2b, Fgf10, Foxo3, Foxp3, Grk5, Id3, Il12rb2, Il2,
Il2ra, Lat, Mark2, Mbd2, Mtus1, Nkx3-1, Oprk1, Pip4k2c, Polb, Prkdc, Ptpn6, Pts, Relb, Six1, Slc12a2, Slc33a1, Slc9a1, Socs1, Tgfb1, Tlr7, Traf3ip2, Trex1, Trim21, Trpc1, Xcl1

Identifier: MP:0005310
Synonyms: abnormal salivary gland function
Parent terms: is a abnormal digestive system physiology; is a abnormal merocrine gland physiology
Child terms with annotated genes: increased salivation (3); decreased salivation (16); salivary gland inflammation (36); abnormal major salivary gland physiology (11)
